Organism: Homo sapiens
Source: ChEA3 tissue library, hematopoietic
Content: genes co-expressed with the factor in samples of this tissue

Co-expressed genes (300):
RP5-1174J21.1, ZYG11A, COL9A1, FMN2, DISP2, SULT1C5P, NDP, FAAP24, RP11-14I2.2, RP11-441G8.1, SDCBP2P1, MT1P1, DCAF13P2, KRT8P30, HTR6, RP11-944L7.6, MTND4LP31, PAICSP3, URAHP, ABCD1P2, PFN1P6, RPL39P29, OR51H1, OR7D2, AWAT2,
HNRNPA3P6, KRASP1, AMFR, AC008686.1, AC108938.5, RASSF9, EFCAB9, RAD51C, RPL36AP51, OFD1P1Y, AC008264.4, NEB, DLX6, PDYN, RP11-687F6.4, FAM47E-STBD1, ZSCAN22, DDX50P1, CTAGE9, CT47A12, RP11-616L12.4, COL19A1, SLC38A7, RP5-1052M9.1, RP11-760D2.7,
RP11-713C19.2, SF3A3P1, ALG1L15P, LASP1NB, RPL5P20, EEF1DP8, CATIP, ALG1L3P, ZFYVE16, GDF5, PDE10A, ZNF556, CDC20B, PSMC1P2, DTWD2, PIANP, SLC6A6P1, RP11-809N8.5, RP11-804M7.1, FBXO48, SPATA4, MRPS5, RP11-179A10.2, SNRPGP15, INMT,
PEX26, SNRPGP10, TMC7, CATSPERB, SMIM12, RP11-67P15.1, RPL3P11, TPTE2P2, RPL36AP40, TSLIG3C, TTC39B, DEFB109A, TBP, GABRB1, GPR85, RPL23AP83, HIF3A, RP4-775C13.1, SNAP29, ASB18, IGSF9, ODAD3, IL23R, RP11-308N19.5, MIXL1,
SLC13A5, SHOX, GHR, KCNJ6, GABRA2, LRRIQ1, KLLN, DNAL1, FUT5, TMEM266, AC156455.2, INTU, SOX11, AC006509.7, RP11-304F15.5, TMPRSS11BNL, SLITRK2, DNAAF6, SCD5, CAMK2B, TMPRSS4, PLPP2, ZNF114, ZBTB8B, CACNA1A,
CIBAR2, RP11-475C16.1, RP11-248E9.7, BCDIN3D, STARD8, MSX1, LIMK1, NEUROD2, PCDHB1, SLC22A25, EFCAB12, SSTR2, RP11-38O23.4, FAM228B, RP11-113I24.1, DUX4L19, SYNPO2L, RPL15P1, ECHDC2, PDE7B, ZNF785, RP11-440E5.1, TUBBP2, PCDHA4, CDH18,
NABP1, CHST5, CCDC158, TTC28, HYPK, RPL7P48, EPM2A, IGHVII-30-43, RPS15AP38, CASP16P, BARX2, MTHFD2P6, COLEC12, CACNG8, NOVA1, ZNF519, PCDHGA10, EMP2, LPAR6, YIPF4, RP13-93L13.2, CDH19, KIAA1328, C2orf92, MYCBPAP,
RPL12P19, RP11-105L10.1, IGHVII-62-1, RP11-17E15.1, TSPY21P, AC087499.8, AC087651.1, RP11-627K11.5, AC005042.1, AC006499.9, AC007322.5, AC008622.1, AC008641.1, AC011380.1, AC012363.1, AC016734.1, AC018902.1, AC022210.1, AC026449.1, AC055866.1, AC069499.1, AC073130.2, AC091304.1, AC098784.1, AC104581.1,
AC105009.1, AC126407.1, AL049872.1, AL138751.1, AL158839.1, AL356135.1, AP001888.1, CR759815.1, CR847794.1, CT476828.15, CT476828.7, CT476828.8, CTD-2031P19.4, GU182354.5, GU182358.3, HCG19P, IGHD1-1, IGHD1-14, IGHD1-20, IGHD1-26, IGHD1-7, IGHD1OR15-1A, IGHD1OR15-1B, IGHD2-21, IGHD4-11,
IGHD4-17, IGHD4-23, IGHD4-4, IGHD4OR15-4A, IGHD4OR15-4B, IGHD5-12, IGHD5-18, IGHD5-24, IGHD5-5, IGHD5OR15-5A, IGHD5OR15-5B, IGHD6-13, IGHD6-19, IGHD6-25, IGHD6-6, IGHD7-27, IGHV1OR16-2, IGHVIII-22-2, KRT18P53, NMTRS-TGA3-1, RP1-66C13.2, RP11-145M9.2, RP11-157B13.10, RP11-23E10.5, RP11-324E6.8,
RP11-395E19.5, RP11-432M8.4, RP11-435I10.6, RP11-467N20.8, RP11-552E4.4, RP6-166C19.17, RP6-166C19.18, RP6-166C19.20, RP6-166C19.23, RPL41P5, TRBD1, TRDD1, TRDD2, TRDD3, TSPY16P, USP9YP22, USP9YP24, WI2-1043J20.1, FXYD6P3, RP11-529J17.5, GS1-388B5.8, RP11-507A3.1, CT47A6, RP11-483E23.12, RP11-536P16.11,
CH17-184J24.5, AC063956.1, AC063956.2, CTD-2057D4.2, TSPY18P, TSPY19P, TRAPPC2P9, RP1-37N7.7, RP13-177J6.1, RP13-177J6.2, MOBP, RP5-1193P9.2, DUX4L12, ELOCP13, CTD-2579N5.4, PRR23C, RP11-42I10.3, RP11-485B17.12, GU182354.3, CYP3A137P, KRTAP9-11P, CH17-223I5.7, AC010154.2, AC006335.10, KRTAP5-14P

Transcription factor: ZNF543 (zinc finger protein 543)
